establishment of RNA localization to telomere
Gallus gallus, Gene Ontology annotations

The directed movement of RNA to a specific location in the telomeric region of a chromosome.

Identifier: GO:0097694
Synonyms: establishment of RNA localisation to telomere
Parent terms: is a establishment of RNA localization
Aspect: biological process
Evidence codes: IEA electronic annotation

Genes annotated directly (2):
- ATR (ATR serine/threonine kinase): involved in, IEA
- ATM (ATM serine/threonine kinase): involved in, IEA
